# Translation-1 iModulon

Organism: Bradyrhizobium diazoefficiens USDA 110
Source: iModulonDB, dataset modulome
Method: independent component analysis of an RNA expression compendium
Expression variance explained: 0.91%

Member genes:
- blr4934
- blr5626
- bll3589
- bll5085
- blr7544
- bll6175
- bsr3197
- bsr7532
- bsr0027
- bsl7548
- bll7395
- bsr8096
- bll7207
- bll5412
- bll5378
- blr2474
- bsl0832
- bll4963
- bll1186
- bsr7117
- bsl7109
- bll5155
- bsl7141
- blr7695
- blr4701
- bsl0708
- bll5404
- blr5311
- bsr0948
- bll0710
- blr2143
- bsl3986
- bsr5117
- bll1185
- bll4867
- bll5402
- bll7539
- bsl1187
- bsl2182
- bll5411
- blr4700
- bll4354
- bsr0421
- bsr2788
- bll5398
- bll5405
- bsl5392
- bsl8317
- bll5076
- blr7337
- bsr6735
- bll5511
- blr1968

Regulator: Translation
Function: Protein synthesis
Category: Translation
